# Purine metabolism

Organism: Homo sapiens
Source: EHMN, ConsensusPathDB

Genes (222):
ABCC4 ABCC5 ADCY3 ADCY5 ADCY7 ADCY8 ADCY9 AK1 AK2 AK3 AK4 AK5 ARCN1 ATP11B ATP12A ATP1A1 ATP1A2 ATP1A3 ATP1A4 ATP1B1 ATP1B2 ATP1B3 ATP1B4 ATP2A1 ATP2A2
ATP2A3 ATP2B1 ATP2B2 ATP2B3 ATP2B4 ATP2C1 ATP4A ATP4B ATP5F1A ATP5F1B ATP5F1C ATP5F1D ATP5F1E ATP5MC1 ATP5MC2 ATP5MC3 ATP5ME ATP5MF ATP5MG ATP5MGL ATP5PB ATP5PD ATP5PF ATP5PO ATP6V0A1
ATP6V0A2 ATP6V0A4 ATP6V1A ATP6V1B1 ATP6V1B2 ATP6V1E1 ATP6V1E2 ATP8B1 CANT1 COPA COPB1 COPB2 COPE COPG1 COPG2 DCK DGUOK DNM1 DNM2 DYNC2H1 EEF1A2 ENTPD1 ENTPD3 ENTPD4 ENTPD5
ENTPD6 ENTPD8 GFM1 GFM2 GUCY1A1 GUCY1A2 GUCY1B1 GUCY1B2 GUCY2C GUCY2D GUCY2F IL18BP KPNA6 LPO MPO MT-ATP6 MT-ATP8 MTPAP NME1 NME1-NME2 NME2 NME4 NPR1 NPR2 NT5C
NT5C1A NT5C1B NT5C1B-RDH14 NT5C2 NT5C3A NT5E NT5M NUP107 NUP133 NUP153 NUP155 NUP160 NUP188 NUP205 NUP210 NUP210L NUP214 NUP35 NUP37 NUP42 NUP43 NUP50 NUP54 NUP58 NUP62
NUP62CL NUP85 NUP88 NUP93 NUP98 PAPOLA PAPOLB PAPOLG PDE6A PDE6C PKM PNPT1 POLA1 POLA2 POLB POLD1 POLD2 POLD3 POLD4 POLE POLE2 POLE3 POLE4 POLG POLG2
POLH POLI POLK POLL POLM POLN POLQ POLR1A POLR1B POLR1C POLR1D POLR1E POLR1H POLR2A POLR2B POLR2C POLR2D POLR2E POLR2F POLR2G POLR2H POLR2I POLR2J POLR2K POLR2L
POLR3A POLR3B POLR3C POLR3D POLR3E POLR3F POLR3G POLR3GL POLR3H POLR3K POLRMT PRDX6 RANBP2 REG3A REV3L RFC5 RRM2B SLC14A1 SLC14A2 SLC1A1 SLC1A2 SLC1A3 SLC1A6 SLC1A7 SLC25A10
SLC25A12 SLC25A13 SLC25A17 SLC25A19 SLC28A1 SLC28A2 SLC28A3 SLC29A1 SLC29A2 SLC29A3 SLC35C1 SLC5A1 SLC5A5 TAF9 TCIRG1 TENT4A TPO TUFM TYMP XDH XPO6 XPO7
